microRNA set: Chondrocytes
Species: Homo sapiens
Database: miEAA, miRWalk Organs mature

microRNAs (8):
hsa-miR-140-5p hsa-miR-199a-5p hsa-miR-22-3p hsa-miR-27a-3p hsa-miR-27b-3p hsa-miR-29a-3p hsa-miR-29b-3p hsa-miR-9-5p
